# Lymphatic Endothelial Cell-Subcapsular Sinus Floor, lymph node

Organism: Homo sapiens
Source: Human Reference Atlas ASCT+B tables
Organ: lymph node
References: Xiang M, Grosso RA, Takeda A, Pan J, Bekkhus T, Brulois K, Dermadi D, Nordling S, Vanlandewijck M, Jalkanen S, Ulvmar MH, Butcher EC. A Single-Cell Transcriptional Roadmap of the Mouse and Human Lymph Node Lymphatic Vasculature. Front Cardiovasc Med. 2020 Apr 30;7:52. https://doi.org/10.3389/fcvm.2020.00052. PMID: 32426372; PMCID: PMC7204639.; https://doi.org/10.3389/fcvm.2020.00052; Takeda A, Hollm√©n M, Dermadi D, Pan J, Brulois KF, Kaukonen R, L√∂nnberg T, Bostr√∂m P, Koskivuo I, Irjala H, Miyasaka M, Salmi M, Butcher EC, Jalkanen S. Single-Cell Survey of Human Lymphatics Unveils Marked Endothelial Cell Heterogeneity and Mechanisms of Homing for Neutrophils. Immunity. 2019 Sep 17;513:561-572.e5. https://doi.org/10.1016/j.immuni.2019.06.027. Epub 2019 Aug 8. PMID: 31402260.; https://doi.org/10.1016/j.immuni.2019.06.027

Gene markers (8):
TNFRSF9 CXCL5 MARCO CXCL1 ACKR1 LYZ CCL20 THY1

Protein markers (15):
- CD31+
- Prox-1+
- ACKR4-
- MARCO-
- CAV1-
- TNFRSF9+
- Lyve1-
- CD9+
- Claudin 11-
- CD45-
- Podoplanin+
- ICAM-1+
- PDL1+
- MFAP4-
- CD73+

Located in: Subcapsular sinus floor
